# neuregulin receptor activity

Organism: Danio rerio
Source: Gene Ontology annotations
Aspect: molecular function
Evidence codes: IBA biological aspect of ancestor

Combining with a neuregulin, a member of the EGF family of growth factors, and transmitting the signal from one side of the membrane to the other to initiate a change in cell activity.

Genes annotated directly (1):
- erbb3a (erb-b2 receptor tyrosine kinase 3a): enables, IBA

Identifier: GO:0038131
Synonyms: NRG receptor activity
Parent terms: is a transmembrane signaling receptor activity
